broad femur neck
Mus musculus, Mouse Genome Informatics, Mammalian Phenotype annotations of single-gene genotypes

increased width of the femur neck

Identifier: MP:0030794
Synonyms: broad femoral neck; increased femur neck width; wide femoral neck; wide femur neck
Parent terms: is a abnormal femur neck morphology

Genes whose perturbation gives this phenotype (1):
- Acvr1 (activin A receptor, type 1): Acvr1<tm1Emsh>/Acvr1<+> PMID:22508565
